# STRIP1

Organism: Homo sapiens
Source: Harmonizome dataset Pathway Commons Protein-Protein Interactions
Set type: interacting protein
Association: protein-protein associations from low-throughput or high-throughput protein-protein interaction data
Measurement: association by data aggregation

striatin interacting protein 1. This gene encodes a member of the striatin-interacting phosphatase and kinase complex, which is involved in localization of the Golgi body. The encoded protein participates in cytosketelal organization. Alternative splicing results in multiple transcript variants. [provided by RefSeq, Jul 2012] (NCBI Entrez Gene Database, 85369)

Genes (172):
AGGF1, ALDH18A1, AMBRA1, ANKLE2, APC, ARB2A, BICD2, CACYBP, CCSER2, CCT2, CCT3, CCT4, CCT5, CCT6A, CCT6B, CCT7, CCT8, CDC37, CEP170B, CEP192, CEP43, CIZ1, CNTROB, COL4A5, COLGALT1,
CPAP, CREB3L2, CTNNB1, CTTNBP2, CTTNBP2NL, DCAF7, DDB1, DDX1, DEFA1, DNAJA2, DYNC1H1, DYNC1I2, DYNC1LI1, DYNC1LI2, DYNC2I1, DYNC2I2, DYNLL1, DYNLL2, DYNLRB1, EEF1B2, EEF1G, EIF4EBP1, EML3, ERLIN2, FBXO30,
FBXO38, FGFR1OP2, FKBP15, FMNL1, FRYL, GCC2, GFOD1, GLCCI1, GPHN, HDAC2, HDAC6, HECTD1, HERC2, HMMR, IFFO2, IGBP1, KANK1, KANK2, KATNAL2, KDM1A, KEAP1, KHSRP, KIAA1671, KNSTRN, LTF,
MAP1B, MAP1S, MAP4K4, MASTL, MCC, MOB4, MORC3, MPO, MTPAP, MTREX, NACC1, NEK9, NHSL3, NIPSNAP1, NUP214, OFD1, PARVG, PBK, PDCD10, PFDN2, PFDN5, PFDN6, PGAM5, PIGR, PIP,
POP1, PPFIA1, PPFIA2, PPFIA3, PPME1, PPP2CA, PPP2CB, PPP2R1A, PPP2R1B, PPP2R2A, PPP2R2D, PPP2R3B, PPP2R5A, PPP2R5B, PPP2R5C, PPP2R5D, PPP2R5E, PRKAR2A, PRR14L, RAB8A, RABEP1, RABGEF1, RALGAPA1, RALGAPB, RASSF1,
RASSF2, RASSF3, RASSF5, RBM4, RBM7, RCOR1, RCOR3, RUFY3, RUVBL2, S100A9, SACK1B, SACK1D, SAV1, SERTAD4, SGO1, SH3GLB2, SIKE1, SKP1, SLMAP, SNX5, SPAG5, SPTAN1, STK24, STK25, STK3,
STK4, STRIP2, STRN, STRN3, STRN4, TAB1, TCP1, TLK1, TLK2, TP53BP1, TRAF3IP3, TRPS1, UBC, VAPA, VAPB, VBP1, ZCCHC8, ZMYM2, ZMYM3, ZMYM4, ZNF609, ZRANB1

Link: http://www.ncbi.nlm.nih.gov/gene/85369
